Gene set: lymphocyte (part 2 of 2)
Species: Homo sapiens
Database: Harmonizome dataset TISSUES Text-mining Tissue Protein Expression Evidence Scores
Description: Any of the colorless weakly motile cells originating from stem cells and differentiating in lymphoid tissue (as of the thymus or bone marrow) that are the typical cellular elements of lymph, include the cellular mediators of immunity, and constitute 20 to 30 percent of the white blood cells of normal human blood. (BRENDA Tissue and Enzyme Source Ontology, BTO_0000775)
Set type: tissue
Association: protein-tissue associations from automated text-mining of biomedical literature
Measurement: association by text-mining

Genes, continued:
CTNNBIP1, ZFY, HGS, DCSTAMP, TBC1D10C, NONO, B4GALT1, FNIP1, ERBB3, BTNL8, IGHV3-13, GPNMB, NSF, AIMP1, KDM1A, RNF114, NR3C2, APOBEC4, HPX, BAG3, MS4A3, TLK1, ADAR, CS, PTPN9,
NAGA, RNF2, RAD23B, CD300C, FAM20C, CTPS2, EIF3A, EEF1AKMT3, XRCC2, TSC1, NMT1, DSP, ADAM29, FLI1, CMC4, NUMA1, CD164, MRO, BTRC, HMGB3, TAC4, FBRS, ADAM3A, IL17D, FCAMR,
SEC61A1, WNT10B, ST3GAL4, WNT10A, DDX6, FMOD, USP18, KLK11, HES5, RNPEP, PBK, CPZ, TNFRSF10D, CHAT, ARRB2, WWOX, CTSH, DEFB129, COL4A5, PHF12, PCGF2, CD300LF, CTSZ, MTMR6, FCGR3B,
ZC3HC1, CCNA2, CSH1, NUB1, IL3RA, DPYD, LPAL2, GHRH, CSNK2A1, CSPG5, MEN1, AGTR1, RHEB, IGLJ6, MAPK11, CLNK, PRKCB, SLAMF8, EPGN, GRN, RPL34, ASS1, ALLC, TGM1, GLO1,
TNFRSF10C, PTPN4, CHIT1, NRG1, ZFP36L1, MIR31, FAAH, KCNA2, CHMP2A, PRPS1, HEXA, DDX39B, LILRA3, BAG4, PAPSS1, PRSS21, LGALS2, FDPS, AP3B1, MPEG1, STAB1, PDHA1, RPA2, SFRP2, ADORA2B,
CLU, CRYZ, GLI1, SLC29A1, NCR2, NME4, TRRAP, PLXNA1, GSS, NUMBL, RHOB, ATF6, EVI2B, PDCD11, PIK3R1, CEBPD, BTD, GLUL, EDN1, CPB1, BGN, TCL6, TP53BP1, EIF5A, DEDD,
B4GALNT2, IL24, BRIP1, HAND2, KIT, GRB7, C20orf144, DYNLRB1, DUOX1, DUOX2, IFI44L, SON, MRPS31, DKK4, PRP4K, CD109, UPF1, NAIP, DAP3, SPEN, STX1B, EXT1, NTHL1, GNAS, CLEC11A,
KCNA5, ATAD2, CST4, IGFBP1, PTTG1, PDE4C, PRODH, PDE3B, APOBEC3A, SKAP2, CSTF2, MUC4, IL20RA, PLK4, ADH1B, PIK3CA, SUMO2, NCOR2, CDC20, TIAM1, TRBV2, PPIC, GART, TRIM44, PSME3,
CD99L2, SLC50A1, TMBIM6, SRSF3, CXADR, PIAS1, CUL4A, COL1A1, MAT2A, CACNB4, HEXIM1, HNMT, LRBA, SPRYD7, LCN8, SFTPC, FGFR2, APEH, NPPA, SIAE, HRG, PHPT1, SSTR2, GUK1, PYCR1,
CNTN6, BCO1, RBFOX3, BLOC1S6, ECI1, IFIT2, NIPBL, MDH2, EVI5, TOLLIP, IGIP, NAB2, NPHS1, AKAP1, MEIS1, PF4V1, HLA-DRB3, RAB1A, PTPRA, GPR132, GNB1L, FTCD, CLLU1, C1QB, VCAN,
PPOX, RPS4Y1, SYTL2, AHI1, HNRNPD, ELL, GCNT2, PPP2R3C, LTA4H, HHAT, PADI2, AKR1C3, FAH, TTK, ARSH, NTF4, EHF, TRGV5, CPA6, MOGS, PARP2, MLLT3, GBP1, NFKBID, HLA-DQB2,
FNDC3A, F7, KPTN, NAV3, MUC16, FSTL3, CIAO1, EEF2, GAS6, SYVN1, ARHGDIA, FAT1, BCL2L10, ANP32B, TOP2B, FANCG, MIA, DEFA5, TRBV5-4, B4GALT3, AMPH, SFRP4, HMBOX1, B4GALT2, FST,
SMO, RBBP4, PEG10, DOCK10, RASSF5, COLEC10, SFRP5, ACP1, SPIC, MVP, INA, ADAMTS2, ATF7IP, EGR4, A2M, SUCLG2, IER2, SRRM2, KRT19, ADAP2, THEM4, RPS6KA5, RAP2B, SIRPB1, POMP,
DDX53, RAB1B, FPR3, IGLC2, PRPS2, DCN, NES, NF2, NLE1, KLK7, LPAR2, CHAD, OSGEP, EIF4G1, CD248, LRRK2, TRPM4, SAR1A, HPD, METAP2, TOM1, PCDHGA12, EIF3M, DDX51, ATIC,
USHBP1, AKAP8, ARHGAP44, METTL9, GGH, DHX32, COLGALT1, CTPS1, NFYA, CES2, VAMP7, SRSF7, ZNF43, C1orf35, GPR135, EDC4, CPLX2, FASTK, VPS50, TMEM175, TMEM123, PTK7, SLCO3A1, MSRB2, LUC7L3,
DNTTIP1, DAZAP2, DIS3L, CIAPIN1, CYP2C8, SLC29A2, HCFC1, RPL9, CCDC92, ATRIP, NUP88, SLC35G1, NBPF9, NBPF15, GBGT1, MED10, ADAM15, RPL38, FUT8, C6orf120, SF3A3, CNOT9, MX2, MT4, LYNX1,
SIT1, WNT16, MUS81, SLC28A2, TAPT1, MT1A, FBXO6, NFYB, MCC, TRIM39, AVEN, ABCA2, ECHDC3, DIS3, GADD45GIP1, KMT5B, CENPC, PRR5L, TCERG1, DEPTOR, DRG2, MT1B, RPS11, ZNF708, POLR2J,
ADAM33, MAP3K1, WDR82, UBA6, NEIL1, DEFB105B, NKX2-5, UPP1, MSRA, PNO1, CENPH, SLC5A6, PTPMT1, DNAJB4, RECQL4, NOP2, CAPN2, ZNF18, SGMS1, KCNN2, HIRA, B4GALT6, BUB1B, SNRPE, ZNF16,
EIF4G3, CABS1, FIZ1, DNAJA1, MT1F, APBA1, GDI2, SLC41A2, LY6H, ZW10, HEXIM2, CHERP, ESRRA, PIGO, PAFAH2, EXOC4, STRN3, GCAT, NUP37, WSB2, ZNF33A, IPO4, THAP1, PGAP1, CCNC,
GLRX, MTX3, PPP1R10P1, TRAPPC11, MKRN3, NAA20, MRPL55, NUDT1, CLNS1A, ANKHD1, MT1X, MT1H, DIDO1, AFG1L, GIN1, NUP155, CENPU, ABCC4, ARV1, ANLN, RFTN1, PRKCA, USP16, MT1E, PBX2,
AGO1, ZNF287, BUD23, ASB1, SPTLC2, MT1G, CNTLN, HSPA6, DYNC1H1, PWP1, KLRG2, CLEC2L, ST6GALNAC4, MCM6, KPNB1, MXD1, TOMM40, ATP2A3, PRKCH, U2AF2, HS6ST3, RRM2B, HOXB8, MZF1, UBE3B,
INCENP, POLR2F, KIF11, IKBIP, PLD3, SRSF5, RANBP1, GHITM, MARCHF9, MAT2B, PALM2AKAP2, NUF2, EPRS1, MAPKBP1, YEATS4, NUP54, GOLIM4, RAD18, LSM1, PIMREG, GPC1, MIA2, EHMT2, USP34, RIDA,
TM9SF2, ID4, RHBDD1, TUBBP5, CEACAM3, RPL23A, FCAR, TM9SF4, MTMR1, NELFB, STAG3, GALNT2, PSMG1, KREMEN1, RHBDD3, RAB5C, CENPT, TMEM53, GRIN3B, POLD1, TUBGCP2, HAUS6, TUBBP1, COL21A1, MRPL3,
CDC37, RGS18, ST6GAL2, SYCP1, RNLS, INTS12, LDB3, MEX3C, TAF13, DERL2, MIX23, TLE4, PCIF1, HSD3B2, MIR22, SLC19A1, CEP85L, SPINK2, TBL3, OXSR1, MGAT3, BCL2L14, KIF5B, KDM4B, TAF1L,
TNK1, RGS8, GLIPR1, NFKBIL1, IFNA7, TAF11, C12orf42, UMPS, DFFA, TM9SF1, AP1M2, RFK, ATP11C, DGCR2, AK6, COMMD3, PACSIN2, BRWD3, SSU72, LEMD2, KDM4A, MYEOV, KCNRG, DDX18, CERT1,
MAFB, KLHL12, ZFYVE16, KCTD9, CMTM7, ZSCAN1, QPCT, UTP3, CAND2, DTL, MTHFD1, MCM5, INO80D, EED, CNOT4, PFKFB2, CUX1, COL4A2, MAN2B2, AFTPH, PPP2R5C, MAPK15, CERS5, CFL1, MAP7,
OPRK1, TOPBP1, UBE3C, CMTM5, SLC22A6, USP11, RBM25, PPIF, PRAP1, GNG12, DMWD, SNRNP27, TIMELESS, SLC1A7, GLMP, DCTN1, HECW1, AUTS2, SNAPC1, YKT6, POFUT2, IPO7, EIF4E1B, ARL8A, ARHGAP8,
ZBTB1, CAMSAP3, ALG3, MOAP1, MRPL37, CHML, DNAJC14, CHAF1B, INMT, EIF2B1, SP8, DDX60L, SLC4A3, CDC50A, IRAG1, XAF1, GOLGA6B, GOLGA6A, WDR48, CES5A, HOXB5, VPS35, PKNOX1, H3-5, AADAC,
TRAF3IP2, YWHAE, AADACL3, POGLUT1, ADORA3, DCLK2, MUM1, CES3, ZWILCH, MRPL38, CAMSAP1, NBEA, GTF3C1, ZNF195, GH2, FAM167A, ZNF347, PERP, KRT40, G3BP1, TARBP1, SLC22A9, CCNF, DENND1B, SLC22A11,
MARK3, YAP1, HS2ST1, PRPF6, ATG9A, PDPK1, AMFR, HS3ST4, GPRC5D, ITFG1, RAB3IP, VAT1L, COG5, PIKFYVE, HSPH1, MKNK2, NSMCE2, ADAM7, RTKN2, IGHA1, CLK3, PRMT1, C1QTNF1, MMP16, TLE2,
ESYT1, DEAF1, GIMAP8, TXNRD1, GPR148, TSR2, MIR187, CETN2, TAB2, SKA1, CETN3, UHMK1, ENDOU, IL1RAP, MAN2B1, MBD2, INTS1, SLC41A1, MLH3, TRAV38-2DV8, CST7, RGS5, ZHX1, IGSF3, NCAPH2,
EFNB2, SEZ6L2, ZNF143, ZG16B, STK38L, SNX3, CCDC112, FANCM, C8G, MAP6D1, UGT2B11, TRDMT1, FDFT1, SLC17A9, OCA2, DNAH14, DNAH12, TACR2, AKAP8L, DMAP1, AP1AR, OXA1L, PIGF, INSIG2, PDCD5,
DDX21, CSAG3, CSAG2, IL34, TMEM131L, PRPF31, KNL1, TNIP2, SYCP3, FRMD3, ST3GAL2, MAD2L1P1, CTNNBL1, TDP1, UGT2B10, PTGFR, PI4K2B, TET1, EGFL8, THRA, BTC, RRAD, TAF12, CPD, TSPAN7,
NXPE2, UGT2B15, PHC1, DZIP1, BEST1, SMC6, UBA2, CACNA1B, HIGD1A, ACTR3B, EIF3I, DDN, GON4L, RBFOX2, PAXIP1, TSC22D1, UBE2T, MLLT11, DNAH5, GALNT1, SMC5, FGFR1OP2, ARID4A, CLEC1A, PRG2,
TMEM245, MMP17, LRP1B, EPS15, GRM8, GRAMD1B, CDK12, CFAP70, KLK15, NDUFV2, PDIA6, UBE2D3, PSMA5, AKT1S1, MIPEP, PTPRF, PDS5B, MMP28, INSIG1, ATP5MF, WEE1, NKX6-1, SLC2A14, SCIN, PIF1,
ECHS1, PPP1R13L, NUCKS1, NME1, FANCI, SH2D1B, AFG2A, TRAPPC10, SGO2, CCS, DSCAM, CSGALNACT2, COX17, TMEM102, UBE2J1, HINFP, SAMSN1, KIF22, SETX, RPS3, PUDP, ABCC5, GK5, NOL4L, DNAH9,
NCS1, RPP21, IL17RD, CTU2, DSTN, CKAP5, SUMO3, DUSP1, IMPA2, PHF2, MRPL12, ZFYVE1, TXNRD3, MARK4, A3GALT2, SRSF4, USP8, RPL8, KIF23, PPARGC1A, CKS1B, TFPT, NEIL2, RSU1, KLHL6,
SEPTIN9, PIWIL1, E2F1, CHODL, EYA3, GIMAP6, B4GALT7, FANCL, MYH10, IGLV2-14, URI1, MBNL1, AZIN1, PAICS, ZNF713, RPL10, GLCE, SSBP1, SLF1, COL5A1, CENPE, TOMM34, HSPB3, TRIM24, CDH17,
SPATC1L, LYRM9, SLC25A19, SLC35A5, FRMD4B, RPS9, ME3, GTF2F1, REXO1L1P, SELENOK, AFF4, IL20RB, SULF2, SIRT2, HUNK, CDK19, ZBTB20, ZFP36L2, NEIL3, NDFIP2, CCAR1, YWHAZ, VRK1, GNB1, CALHM6,
LYPD3, SCO1, SDHC, HELB, CERS6, DCAF1, BLACE, IRS4, TSPAN3, OAF, HMSD, MBNL2, CDC45, APEX2, RNF43, RWDD1, SHCBP1, P2RX3, EML4, CERS1, ICAM4, ZNF79, HDAC8, STX5, SEC31A,
TMEM109, PYHIN1, TOGARAM1, SLC28A1, IFNA13, GFUS, RNMT, GFPT1, NLRP7, UGT2B7, LRRC8D, NDUFC2, TGM6, GFER, SPOP, PI16, COBL, FCRLB, KIF4A, BRD3, IGHV1-3, NDC80, SNX1, IKBKE, SAV1,
TLE3, THBS3, ITM2C, RPL35A, TMEM185A, IGLC7, NUTF2, ITFG2, EHMT1, CEACAM6, SRSF11, CCNK, RGS7BP, MPZL2, CRYBG1, PRR7, HNRNPCL1, KRT222, ANP32A, HEXD, DOCK11, SLC14A2, CHRNA10, THAP11, DACH2,
ATP9A, KLF6, HOXB7, NUSAP1, ENPP1, RNF34, SLCO1A2, MAP3K4, PRKCD, MLF1, HOXA3, TP53I11, POFUT1, FBXL2, SMC4, ASPH, CCT2, MTA3, LARP1B, EXOSC8, TRBV23-1, PRRG2, NXF1, B3GALNT1, GOSR2,
DENR, MAPRE1, WNT3, NDUFA13, TTI1, RAB25, PPCDC, TELO2, LARS2, AOX1, LEO1, CHMP5, MCOLN2, RGL1, CDC40, MS4A6A, SDHB, CDK13, MAD2L1, NR2C2, TFDP1, MADD, PRG1, IER3, PPT2,
TMA7, EHD1, GRIA4, TNP1, CH25H, CFAP90, MBOAT2, ELK4, SETD7, PEX10, DGAT2L6, UBE2I, MIRLET7B, RANBP3, BEST2, GLRX2, UCHL3, PLAGL1, STK39, PANK1, MTF1, LRCH1, GABARAPL1, SH3GL1, PANX1,
RGS2, TEF, RAB40AL, TKT, CNOT7, BUB3, CYP51A1, TIGAR, EMB, RAB12, POPDC3, GSTO1, ITM2A, ADH4, ADAM8, ACTR6, SGO1, LDLRAD4, DLC1, BTN2A2, B3GAT2, OXGR1, FBXO9, DEF8, DDIT4,
GALNT12, UIMC1, MYO10, NINJ1, PRKCI, RECQL5, SCD5, IGHV3-53, LYPLA1, PARD3B, NEURL1B, MYL12A, PSMB4, SRD5A1, ATRX, PCF11, TLE1, LTK, NAA25, SPIDR, PSME1, SEPTIN5, KMO, RPL41, YRDC,
SFTPA1, EYA2, UBC, CETN1, TMPRSS15, RECQL, RALB, RMI2, GALK1, A4GALT, DCP1A, AMPD3, DCLRE1A, BPIFB2, MARCKSL1, EML1, GIMAP7, FNBP4, PBXIP1, KDM1B, AQP3, DDX46, DPP10, USP2, SERP2,
MCOLN1, BORA, SYTL3, BBS1, SHROOM2, SLC22A8, ANXA2R, RPS17, ORMDL3, PLS1, ZMPSTE24, PRPF8, ATOX1, STARD3, CAVIN1, CCNG1, GIT2, BUB1, CRB1, HJURP, CDC27, RNH1, HAPLN1, CACNA2D3, CTRC,
USP1, ATP5F1E, PYM1, MRC2, TMPRSS4, SEPTIN10, IGHV3-48, BTBD2, PDCD10, ANKRD55, CERS2, IGHV4-61, ECT2L, PRPF18, CDC42BPG, PRB3, DUOXA2, KATNA1, RASSF1, FSTL1, SLC46A2, TRPC1, HS6ST2, SEL1L, TXN2,
PTGES3, UBB, BORCS5, LOH12CR2, RPL31, DDX4, USP21, EEF1A2, MIR222, POLD2, NTN4, CLEC5A, ANAPC5, UBE3A, GABRB3, CHRD, SPON1, SLC12A3, U2AF1L4, SPTLC1, EXOSC9, STX1A, NR1I3, MMEL1, CT83,
GRIK4, PTRH2, DNAAF9, C9orf72, MKNK1, ZNF77, CDC7, CTAGE1, DDX60, RPS27A, HADHB, TRBV30, GUCA1B, COX6A1, HCST, UPF3B, USP25, C9orf78, UBE2D2, ELN, IMPA1, OR51F1, ECM2, TNK2, FZD8,
PFDN1, GPX7, TBX20, TRGJ1, SCAP, RALGDS, PROCR, GATM, SESN1, SCO2, POLR2A, FANCF, TEX28P2, TEX28, EIF2B5, TAF10, MAGEA9B, MAGEA9, SMAD1, MATR3, ACTR1A, VSTM1, PINK1, RUVBL2, NME7,
MIR181C, BNIP1, RBFOX1, FBXO41, OGA, MSS51, DUSP7, VWA5A, ITGA1, ARHGAP24, RAB27B, MCPH1, NAPA, TPCN1, CHIC2, ARL4C, EXOSC5, SLC9A9, TCP11, SMARCA1, DFFB, NFU1, USB1, NOP56, KCNK2,
NXPE4, UCP1, MPZL1, ZNF385B, STXBP1, AHRR, SIRAL2, FCN3, SLC29A3, ST14, PIRT, AKAP11, PABPC1, ADARB2, EXOC6, NQO2, GAMT, HINT1, OR10K2, RPL30, MYL10, GMPPA, RABL2A, RABL2B, WNT4,
IGLL5, FDX1, KRT38, P2RX1, PPP1R18, SIN3A, TASL, PGBD3, FBXO33, WDR3, GSDME, SLC7A7, MARCHF8, OPRPN, D2HGDH, CACYBP, ARL14, SKIC2, GAPVD1, VPS9D1, ME2, SFTPA2, PEF1, RAD54B, FDCSP,
PLEKHB1, SRP72, DNAJC9, SLC38A10, HHEX, VPS37D, RCBTB2, PDE1B, CCDC28A, ZSWIM1, EIF4EBP2, KIF21B, ESD, ME1, HIPK1, YJU2, ABI3BP, SLC35B4, HSFX2, HSFX1, ZNF683, PCSK6, ABCA3, MIR363, FASTKD4,
SMARCE1, LRP11, PIK3IP1, BLID, PMPCB, NT5C1A, CIP2A, DHH, CHD6, COXFA4, ATF7, PITPNC1, TARS2, AIG1, ABCB7, TOMM22, MAPK4, CHID1, TEX14, HYI, GSDMB, HS3ST2, MCFD2, METTL6, RBM23,
PRPF19, C19orf48P, MFRP, UBIAD1, HLTF, CDK10, STX4, GLDC, CNMD, FRZB, RERE, PSMC1, RPGRIP1, BCAS3, GNE, MS4A4A, CYP20A1, ATP8B4, CPSF4, RAB2A, DNAJC17, JDP2, CRYBB1, SULF1, ANXA11,
TRMT10A, HSPA1B, PIK3C3, XIRP1, GOLM1, COQ8B, RBBP5, HIF1AN, CYFIP1, BDKRB1, ROCK2, FXYD6, STAP1, NIFK, PCGF1, TRAFD1, MIR100, ECH1, ASB10, EEF1B2, UROS, ESCO2, SCX, RDH5, BOP1,
SEMA3E, BOC, EIF4A3, MARCHF4, TRGV1, TDRD7, VAMP4, CREBL2, SERPINA7, DOT1L, KIR2DL4, PRKACB, TMEM183A, CPQ, PNMA1, UBE2G1, NT5C3A, PLA2G10, FGF5, TMT1A, LRFN5, TGIF2, SORL1, TPSG1, SLC25A36,
SYDE1, TC2N, UTF1, NCOA1, SLC28A3, TMPRSS13, LIMD1, MT-ATP8, FUNDC1, PRRC2C, BDKRB2, LGTN, KLF3, TAOK1, ACVR1, ZNF107, TMEM129, RBM5, RAB11B, CLTCL1, MAPK12, TRAM1L1, PDCL3, KIF9, SCN3A,
TECPR2, FUCA1, NOP14, IFNA8, VPS29, RYBP, ALDH4A1, RAN, PDE8A, SF1, EMD, KCNG1, MED12L, TWIST2, ENAM, HIVEP1, MOB1B, ZBTB25, SUPT4H1, DHPS, LURAP1, TAX1BP1, GPR37, CSGALNACT1, CEP55,
RDM1, PODXL, RGS13, FAM50A, IPO8, ERP29, DEPDC1B, MTX1, FRS2, MRPL23, LYRM4, SNX7, RPL3, AVP, CHRNB1, TRIM62, PGLS, ZFPL1, PLEKHA3, PCCB, NCOA5, DEPDC5, ITPRIP, ZC3H12D, ENPEP,
USPL1, ZFYVE26, SRXN1, RBMXL1, ARF4, FAM193A, DCAF17, FBXO7, SMR3B, SUMO1, FAP, SLC67A1, PIP4P1, CBFA2T2, TACSTD2, MACROD1, ACVR2A, SAA2, TEX11, PRPF3, C4BPA, TRGC2, PRPH, SFN, SLFN11,
DRD4, ETV7, PFKFB1, MST1, KRT6A, TPM3, F8A1, F8A2, WBP11, L2HGDH, ARID3C, GPD1, ADPGK, BUD31, WDR45, LRRC23, EBF3, PHAX, TRIM47, ZNF423, GSTM4, PPM1D, NSMCE3, SUSD6, NDST1,
PIN1, TRIM13, FABP6, RAD51C, COIL, IGFBP4, HS1BP3, EXOC2, HBS1L, CCT8, SLC75A1, CRTC1, MAN2C1, UBE2G2, OAZ2, CNTNAP3, IGHA2, ASCC3, HTATSF1, TIMM23B, KRTAP9-3, HEATR1, MIR26B, GP1BB, C6orf89,
TMEM176A, CMPK1, GNS, MARCHF3, MVK, MGAT4B, PDPR, ANXA8, IGHV3-7, CFAP410, KCNH6, SCN8A, BCL7C, C4B, SLC25A46, CCPG1, SFTPB, PDZK1IP1, UFC1, RBMX, NUDC, DHX36, EIF5, IPO5, TAGLN2,
PICK1, MS4A8, MT2A, NFX1, PLA2G2F, C8B, CLEC4G, LIFR, TOX3, CARMIL2, PLPP4, SMPDL3B, GABRQ, ROCK1P1, LMTK2, GAB1, ARF1, PDLIM5, ZBTB21, PIR, MAFG, IGF2BP3, B4GALT5, TXNDC12, PBX4,
ELAVL3, ACO1, VPS11, PRPF39, ELP2, SPRY2, SERPINB8, GRHPR, DCP1B, MSX2, PSORS1C1, ACO2, IGLC1, TFAM, CNOT6L, AK3, CHST11, ARGLU1, RSRP1, CREB3L2, MGAT4A, RPRM, DERL3, AGFG1, IGLV2-23,
HSF4, HOXD4, CLDN4, RABGAP1, MIR212, LRR1, TRAP1, UBA1, ELMO1, DAAM1, UPF3A, CRYBG2, LKAAEAR1, DCUN1D2, RASL11B, EXOC3, PKNOX2, PTPN18, IGFBP6, SFMBT1, SCGB3A2, IVNS1ABP, RHOD, POLB, GMPPB,
TPPP, HSPB7, MYG1, RNF144B, FUT9, DIP2B, MAGEC3, EPHB4, CEP135, ALDH7A1, RPL32, OXR1, RNF111, CMBL, GULP1, EFNA4, FTHL17, RAI1, TTL, KDM6A, KAT7, VTI1B, GPR55, IFNA4, MARCKS,
USP7, UBE2J2, RPS8, LAMC1, RHO, SUMF1, CEP57, NUDT10, GET3, ADCYAP1R1, PPP1R26, XG, HOXB6, TM4SF5, MIR25, IL11RA, ANKRD2, RPGR, HELT, IGLV1-50, NKAIN2, SUMF2, ZPBP2, IGHV1-18, RPL29,
ROCK1, IDI1, KCNK18, SNAI2, PRR20C, PRR20E, ASAH1, BHLHE40, LUZP6, AKAP3, DNA2, BCORL1, AGK, ETV4, CLDN24, ENTPD6, TEP1, SCN1A, RMDN2, ENG, ATP10A, ZNF384, SRPX2, OTULIN, PSMD10,
KLHL2, ASMTL, FUT3, ZNF224, NSD3, PIAS2, FARS2, CYTH3, MOV10, FAM161A, P4HA3, MIRLET7D, DDX3Y, FBXL5, NAPRT, SNRPA1, PSME2, IGHJ5, IGHJ1, IGHV3-43, IGHV3-15, TMEM39B, LRRIQ4, LSM2, IGLJ7,
IGLJ5, RTL6, IGHV3-64, COG1, SLC1A5, RPL36AL, RPS24, LYPLA2, PSMB2, COPS3, FUT5, SPACA3, RNF168, CKB, IGF2BP1, SSR1, PLIN2, KCNS3, APOC3, RIMS1, C11orf40, NIPA2, RESF1, HNRNPF, CSAG1,
CNN1, PGLYRP4, MEIS2, PLEKHF1, SLC49A4, SORBS2, CCNE2, SLC60A1, AKAP4, AHCYL2, ENDOD1, FBLIM1, PCDHA2, UGT1A6, MAGEB1, AGPAT2, HAPLN3, OR4N4, CRTAP, GRM1, ZKSCAN3, ADAMDEC1, DBF4, FERMT1, TRPC6,
PPP2R5E, IGHV4-31, RCN2, PCDH15, SORT1, NFAM1, GTPBP1, RIPK2, MEGF9, RTKN, CEP43, HOXA6, EPSTI1, MRM2, RPSA, XPO5, ITGA10, OSBPL5, AKAP5, TMEM51, DPP6, BAG2, SMN2, GPR22, PPP1R14B,
DDX47, ZMYM3, TMLHE, CRTC2, LAPTM4B, CASP8AP2, PPP1R12A, STT3B, PMCH, ZNF266, CTSO, UBL7, CLIC2, LY86, MPHOSPH9, PNPO, SBF1, MIRLET7C, CRAT, CRCP, ACTG2, ATXN2, P4HTM, CABLES1, STUB1,
PRR20A, TNKS2, IGKV3-11, NLRP1, TFAP4, PCDH18, GPC2, MSH5, STX10, NOP58, GNA13, ARL4A, LACTB, SSBP2, KCP, GRK3, TNNT3, SLC17A8, PSMD4, MASTL, GINS1, ADRB1, TUBB6, ATP7A, NPEPPS,
CSTB, MDM4, ANKH, IFRD2, NISCH, NIBAN1, CCDC110, FKBP11, FZD6, BTBD3, BHLHE41, ADD3, RBL2, TBL1Y, NPAT, EBF2, PPP1R15A, POU4F3, COMT, SPEG, DPH2, NCOA3, GTPBP2, SETD1B, NUAK1,
PRM2, STX3, UGT1A3, CNN2, PRPS1L1, RASSF6, RIPOR2, DLAT, ANKRD34B, USP20, LINS1, WDFY4, EXOC6B, SLC7A6, GATA6, CLN6, GRM3, PSMD1, RPL23, ONECUT1, E2F6, ANO7, NIBAN3, ASPM, PSMA6,
DNAJC2, HMGN2, DAZAP1, SETD2, TREML1, EFTUD2, SCGB3A1, C12orf57, STN1, LSM7, RAB9A, KCNA7, GPR155, NABP2, CHRM2, MCTP2, MAP2K6, PRKRA, STK38, RAP2C, ASF1B, USP32, ACAA2, RRAGD, TAMALIN,
EGLN2, WRNIP1, SLC30A5, CLOCK, MC5R, APLP1, KAAG1, CACNA1H, CSF2RB, TNKS, CTCFL, GLUD1, KCNA3, IGKV2-30, POMT2, CTBP1, MIR10A, GOLGA1, PTPN5, WLS, LIN28B, OTUD6B, PIGG, SLC25A18, COQ6,
SMAD6, CEACAM16, ETF1, SENP3, HAS2, KSR1, GABRA5, PRKAB2, AP5M1, TSSK3, AKNA, SLC22A5, PIGC, ACAA1, MAML2, TTC8, NCDN, WDHD1, AKT3, ZNF415, TAF7, PDZD2, SMN1, CHRNB3, DLX2,
GFM1, GPR152, XKR4, DDX43, MLC1, MAX, CLCN3, MDGA1, ACE2, SLC45A2, DDX20, RPS3A, STX16, TP53RK, SCRT1, NSUN5, RPLP1, CACNA1F, COL14A1, IFI35, RPL12, MGA, IGHV6-1, NUGGC, UGT1A7,
HOXA4, ART4, ABHD14A, HOXC5, NRARP, HSD3B7, PNN, IGLV3-9, NTSR1, UGT1A10, CYP7B1, NRG3, UGT1A8, AHCYL1, UGT1A5, SULT1A3, DISC1, MDS2, POLR3A, CHIA, STX7, COA8, LYAR, CKMT1B, CERK,
CHN2, ARHGAP21, DNAJB9, UGT1A4, PLCB2, PLSCR1, CBLB, DDX39A, PACSIN3, ATP5F1C, DLX5, MYRIP, ATF5, LTC4S, BICD2, JAML, ANK2, SMC1A, TNP2, KPNA3, GRIA1, SRPX, CDK18, SLC39A3, RPL11,
SASH1, MAPKAPK3, GLRX3, APLNR, SLC44A2, SLC25A13, FUT6, MIDEAS, PLPP5, MYO18A, MIR145, GABRG2, LEMD1, SLA2, PDCL2, ARL6IP1, MIR27B, MPLKIP, TUSC2, CCT6A, CKMT2, RGPD3, DEFB1, GALC, MAPK7,
ZNF629, ZNF763, ATF4, IRAK2, ZNF501, TBCB, UCN, CUL3, CAPG, SURF6, RALY, ANK3, PUS1, ASB13, NACA, ZNF271P, ZNF7, TPK1, UBR1, ZNF569, BMP6, GCA, TKFC, RPL5, DRAP1,
APLF, PELI1, DNAJB8, NXF5, CRIPT, RAB3A, PI4KB, TSPY3, LOXL2, TSPY10, AASDHPPT, FBXO11, ATP6V0A1, SMYD3, RNF39, MYH11, TMBIM4, UGT1A9, MBD5, AGL, F13A1, KRT24, DCAF6, TRIM3, MLPH,
EGLN3, OGFOD1, GALK2, IFT54, ASMT, MOB2, ADCY1, UBL5, CLIC1, SLC38A4, YY1AP1, CHRNA5, FZD2, TRPV5, ZNF44, ULK3, SNRNP40, LAMTOR2, MIR185, COPA, CYP21A2, CASD1, LMO7, FADS2, XCL2,
UNC13B, GPR37L1, NME1-NME2, ALS2, GALNT11, KCNH2, HOMER3, DCANP1, FOXQ1, HSD11B2, ADCK2, CAB39L, MAGEB3, ABCB6, MSL2, EXOSC1, N4BP2, FMNL3, PRPF40B, TLE5, AFF3, XRCC5, FCSK, CYP3A7, LGSN,
EXT2, C1QTNF3, HYAL1, HABP4, C1QTNF5, COMMD6, AMPD2, ZBP1, TBX22, WFDC1, RAP1B, LYSMD1, MSX1, SIRPG, TRPV6, SPINK1, PRMT2, SLC27A1, ROBO1, RASD1, TMEM204, NTNG1, GNB3, EIF4B, NOTUM,
RUBCN, NFRKB, NQO1, HADHA, PLCD1, BTN3A3, PPIE, REXO1, STXBP5, DUSP10, PRKCE, CMIP, LTO1, SEL1L3, KLF9, SLC30A4, IGKV1D-13, PDCD6IP, GCNT4, FGD4, PDP1, ZP2, SSX5, DLGAP4, SETBP1,
PHF21A, ARHGEF28, ACTN4, BTF3, UCHL5, ZFYVE27, ZNF436, AOAH, PRKCSH, BATF2, GRIN2B, IMP3, RBM8A, TLCD3A, RALBP1, GNRH2, OCM2, CDKL5, PIM3, DUSP16, KCNH7, PPFIA1, HIP1R, CAPN1, PROK1,
RBBP8, ADI1, TNPO3, FCN1, ATP4B, KRT17, SPAG8, TPH1, MTURN, HSD17B1, CHST1, OCM, PCNT, SMPX, ESPL1, SLC38A2, SLC9A2, RTN4, FAXDC2, SBDS, TSPAN8, RNF128, CDK5RAP2, HOXC6, CHSY1,
CDC42BPB, PRDM9, MAPK10, THRB, KLF15, CENPB, DUX4L4, DUX4L9, MICOS13, SUPT20H, INPPL1, PTPRG, ERV3-1, OR1E1, TLK2, NDUFS7, RRM2, OAZ1, FZD9, TIMM8A, PDGFA, TPM4, DNAJC5, DEPDC1, ABAT,
PGAP2, API5, MFAP2, TMEM9B, PGLYRP2, SLC22A1, TGFA, SNORA29, NLGN3, BLTP1, ASL, GLMN, PRDX3, UBASH3A, NME6, PMP22, FKBP1C, RAD9A, SLC5A5, AFM, RANBP2, PLK3, TSPYL5, ACRV1, ASZ1,
TPR, CABP4, AAK1, INSL6, TBCD, LMLN, SP140, ORC3, EPHA3, MEST, LUZP2, ATG12, ABHD12, TAF15, DVL2, SLC25A29, APH1A, SMPD3, RBM26, ARHGAP20, DDX1, MRPL58, TMEM106B, GPX2, FCGBP,
FFAR4
